Gene set: cyclin d1-cdk6 complex
Species: Homo sapiens
Database: Harmonizome dataset COMPARTMENTS Text-mining Protein Localization Evidence Scores
Description: A protein complex consisting of cyclin D1 and cyclin-dependent kinase 6 (CDK6). Cyclins are characterized by periodicity in protein abundance throughout the cell cycle. Cyclin-dependent kinases represent a family of serine/threonine protein kinases that become active upon binding to a cyclin regulatory partner. (Gene Ontology, GO_0097131)
Set type: cellular component
Association: protein-cellular component associations from automated text-mining of biomedical literature
Measurement: association by text-mining

Genes (16):
CDK6, CDK4, CCND1, NSG2, NFATC1, CDKN2D, CDK2, AK6, CDKN2A, CLCN3, CCND3, CDKN1A, PKN1, PAK1, CDKN1B, PCNA
